shield
Homo sapiens, Harmonizome dataset GeneRIF Biological Term Annotations

Set type: biological term
Association: gene-biological term associations from literature-supported statements describing functions of genes
Measurement: association by literature curation

Genes (14):
- ABCA3 (ATP binding cassette subfamily A member 3)
- AKT1 (AKT serine/threonine kinase 1)
- ANXA5 (annexin A5)
- BRCA1 (BRCA1 DNA repair associated)
- CP (ceruloplasmin)
- MAPK8 (mitogen-activated protein kinase 8)
- MPO (myeloperoxidase)
- MUC1 (mucin 1, cell surface associated)
- MUC5AC (mucin 5AC, oligomeric mucus/gel-forming)
- PTEN (phosphatase and tensin homolog)
- SERPINA1 (serpin family A member 1)
- SP1 (Sp1 transcription factor)
- UBXN1 (UBX domain protein 1)
- VCP (valosin containing protein)
